# macromolecular complex remodeling

Organism: Homo sapiens
Source: Harmonizome dataset GO Biological Process Annotations 2015
Set type: biological process

The acquisition, loss, or modification of macromolecules within a complex, resulting in the alteration of an existing complex. (Gene Ontology, GO_0034367)

Genes (23):
- AGTR1 (angiotensin II receptor type 1)
- APOA2 (apolipoprotein A2)
- LPL (lipoprotein lipase)
- APOM (apolipoprotein M)
- APOA1 (apolipoprotein A1)
- AGT (angiotensinogen)
- LIPC (lipase C, hepatic type)
- ABCG1 (ATP binding cassette subfamily G member 1)
- CETP (cholesteryl ester transfer protein)
- PLA2G7 (phospholipase A2 group VII)
- PLA2G2A (phospholipase A2 group IIA)
- LCAT (lecithin-cholesterol acyltransferase)
- APOE (apolipoprotein E)
- LIPG (lipase G, endothelial type)
- APOC3 (apolipoprotein C3)
- SCARB1 (scavenger receptor class B member 1)
- APOB (apolipoprotein B)
- MPO (myeloperoxidase)
- ABCA5 (ATP binding cassette subfamily A member 5)
- APOC1 (apolipoprotein C1)
- PLTP (phospholipid transfer protein)
- APOC2 (apolipoprotein C2)
- APOA5 (apolipoprotein A5)

Link: http://amigo.geneontology.org/amigo/term/GO:0034367
